production of molecular mediator involved in inflammatory response
Canis lupus familiaris, Gene Ontology annotations

The synthesis or release of any molecular mediator of the inflammatory response following an inflammatory stimulus, resulting in an increase in its intracellular or extracellular levels.

Identifier: GO:0002532
Parent terms: is a multicellular organismal process; part of inflammatory response
Child terms with annotated genes: histamine production involved in inflammatory response (2); serotonin production involved in inflammatory response (3)
Aspect: biological process
Evidence codes: IEA electronic annotation

Genes annotated directly (2):
- CHIA (chitinase acidic): involved in, IEA
- IL4R (interleukin 4 receptor): involved in, IEA

Further genes annotated to more specific terms (4):
- FCER1G (Fc epsilon receptor Ig)
- SLC18A2 (solute carrier family 18 member A2)
- SNAP23 (synaptosome associated protein 23)
- SYK (spleen associated tyrosine kinase)
